# regulation of spontaneous synaptic transmission

Organism: Macaca mulatta
Source: Gene Ontology annotations
Aspect: biological process
Evidence codes: IEA electronic annotation

Any process that modulates the frequency, rate or extent of spontaneous synaptic transmission.

Genes annotated directly (2):
- AGER (advanced glycosylation end-product specific receptor): involved in, IEA
- APP (amyloid beta precursor protein): involved in, IEA

Further genes annotated to more specific terms (2):
- PRKN (parkin RBR E3 ubiquitin protein ligase)
- STX1B (syntaxin 1B)

Identifier: GO:0150003
Parent terms: is a modulation of chemical synaptic transmission
Regulates: regulates spontaneous synaptic transmission
Child terms with annotated genes: regulation of spontaneous neurotransmitter secretion (2)
